Cytosolic proline-cgg transfer rnas (TRNA-C-PRO-CGG)
Drosophila melanogaster, FlyBase gene groups

Identifier: FBgg0000443
Parent terms: subgroup of Cytosolic proline transfer rnas (TRNA-C-PRO)

Members (5):
- tRNA:Pro-CGG-1-1 (transfer RNA:Proline-CGG 1-1)
- tRNA:Pro-CGG-2-1 (transfer RNA:Proline-CGG 2-1)
- tRNA:Pro-CGG-2-2 (transfer RNA:Proline-CGG 2-2)
- tRNA:Pro-CGG-2-3 (transfer RNA:Proline-CGG 2-3)
- tRNA:Pro-CGG-3-1 (transfer RNA:Proline-CGG 3-1)
